Set: TG(24:1(15Z)/16:0/20:4(8Z,11Z,14Z,17Z))
Species: Homo sapiens
Database: Harmonizome dataset HMDB Metabolites of Enzymes
Link: http://www.hmdb.ca/metabolites/HMDB51960
Set type: metabolite
Association: protein-metabolite associations by manual literature curation
Measurement: association by literature curation

Genes (34):
PNLIP, APOA5, APOB, PNPLA4, LIPE, LIPC, APOC3, MOGAT3, MOGAT1, LIPF, MGLL, APOE, APOA1, CPT2, CEL, MTTP, APOA4, DGAT1, LPL, CETP, CPT1A, LIPG, CES1, P4HB, PNLIPRP2,
CPT1B, SLC27A1, MOGAT2, PNPLA3, CD36, PLB1, LIPA, DGAT2, PNLIPRP1
